Gene list: D-glucose transmembrane transporter activity
Species: Homo sapiens
Database: Harmonizome dataset GO Molecular Function Annotations 2025
Description: Catalysis of the transfer of the D-enantiomer of the hexose monosaccharide glucose from one side of the membrane to the other. (Gene Ontology, GO_0055056)
Link: http://amigo.geneontology.org/amigo/term/GO:0055056
Set type: molecular function
Association: gene-molecular function associations from curated gene annotations
Measurement: association by literature curation

Genes (23):
- SLC2A11 (solute carrier family 2 member 11)
- SLC2A3 (solute carrier family 2 member 3)
- SLC5A9 (solute carrier family 5 member 9)
- SLC5A2 (solute carrier family 5 member 2)
- SLC5A3 (solute carrier family 5 member 3)
- SLC2A14 (solute carrier family 2 member 14)
- SLC2A7 (solute carrier family 2 member 7)
- SLC45A1 (solute carrier family 45 member 1)
- SLC2A8 (solute carrier family 2 member 8)
- SLC5A10 (solute carrier family 5 member 10)
- SLC2A6 (solute carrier family 2 member 6)
- SLC2A9 (solute carrier family 2 member 9)
- SLC5A11 (solute carrier family 5 member 11)
- SLC5A1 (solute carrier family 5 member 1)
- SLC2A4 (solute carrier family 2 member 4)
- SLC2A1 (solute carrier family 2 member 1)
- SLC2A2 (solute carrier family 2 member 2)
- SLC5A4 (solute carrier family 5 member 4)
- SLC45A2 (solute carrier family 45 member 2)
- SLC2A12 (solute carrier family 2 member 12)
- SLC2A10 (solute carrier family 2 member 10)
- PPBP (pro-platelet basic protein)
- SLC2A5 (solute carrier family 2 member 5)
